akt signaling pathway
Homo sapiens, Harmonizome dataset Biocarta Pathways

Link: http://cgap.nci.nih.gov/Pathways/BioCarta/h_aktPathway
Set type: pathway
Association: protein-pathway associations from curated pathways
Measurement: association by literature curation

Genes (18):
AKT1, BAD, CASP9, CHUK, FASLG, FOXO1, FOXO3, FOXO4, GH1, GHR, HSP90AA1, NFKBIA, PDPK1, PIK3CA, PIK3R1, PPP2CA, RELA, YWHAH
